Organism: Homo sapiens
Source: Harmonizome dataset HMDB Metabolites of Enzymes
Set type: metabolite
Association: protein-metabolite associations by manual literature curation
Measurement: association by literature curation

Genes (34):
APOC3 MGLL PNPLA4 PLB1 LIPA PNLIP MOGAT1 DGAT1 APOA4 APOA1 LPL CES1 LIPC MOGAT2 PNPLA3 DGAT2 LIPF APOE CPT1A LIPE P4HB CPT2 LIPG CPT1B CETP
PNLIPRP2 APOA5 MTTP APOB CD36 CEL MOGAT3 PNLIPRP1 SLC27A1

Gene list: TG(18:2(9Z,12Z)/22:6(4Z,7Z,10Z,13Z,16Z,19Z)/18:3(6Z,9Z,12Z))
Link: http://www.hmdb.ca/metabolites/HMDB52817
